microRNA set: SRSF3
Species: Homo sapiens
Database: miEAA, miRTarBase mature

microRNAs (23):
- hsa-miR-124-3p
- hsa-miR-1285-3p
- hsa-miR-1303
- hsa-miR-186-5p
- hsa-miR-3129-3p
- hsa-miR-3187-5p
- hsa-miR-361-5p
- hsa-miR-374a-3p
- hsa-miR-4795-3p
- hsa-miR-5008-3p
- hsa-miR-5094
- hsa-miR-5189-5p
- hsa-miR-5583-5p
- hsa-miR-612
- hsa-miR-622
- hsa-miR-657
- hsa-miR-6721-5p
- hsa-miR-6737-3p
- hsa-miR-6860
- hsa-miR-6866-5p
- hsa-miR-6889-3p
- hsa-miR-7157-3p
- hsa-miR-877-5p
